Gene set: U-937
Species: Homo sapiens
Database: Enrichr library DepMap CRISPR GeneDependency CellLines 2023
Set type: genes whose CRISPR knockout reduces the fitness of a cancer cell line
Resource: https://depmap.org/

Genes (612):
GTF3C6, MARCHF5, MRPL50, TXNRD1, UFL1, MMGT1, TROAP, MRPL22, USP17L13, SLC5A3, MRPS7, SH2B1, PPP6C, KIF14, DHX30, PRPF39, LCMT1, C1QBP, ZNF622, MTRFR, PET117, ZFX, KRTAP9-6, UQCR11, POLG,
MTO1, DYRK1A, DLD, NDUFAF4, COQ10B, ANKRD65, MED10, CD276, RAB10, KDM6A, SSBP1, EMC1, MRPL20, ITPK1, MRPL47, MIPEP, COQ5, AK2, TIPRL, MED19, SCO1, TIMMDC1, SLC7A1, GON4L, COX6C,
KDSR, PFAS, ERAL1, MRPS31, ISYNA1, TEDC2, MAPKAP1, GFI1, LST1, CLK2, ADSS2, CAND1, RBSN, MRPL13, HNRNPA2B1, TFAP4, ANKRD11, CARS2, ATP5ME, MRPS33, H2AC25, KDM8, KRTAP4-3, CARM1, MECR,
NDUFS2, TDP2, HNRNPD, NDUFB2, NDUFA2, EMC6, TRMT10C, AKIRIN1, MAF1, TRMT61A, NDUFB11, SLC38A2, AHCYL1, SDHB, MANF, EIF4E2, HEATR3, MRPS35, TMEM11, LIAS, IPMK, H1-2, ECSIT, AAAS, SUCLG1,
DDX19A, MCAT, VOPP1, IPPK, SLC3A2, PDCL, DICER1, MRPL15, SEPHS2, GET4, PI4KB, EARS2, FOXRED1, OR2T27, CAD, NIPBL, TWNK, BOLA3, COX6B1, MRPL12, GART, LIG1, C1orf122, NDUFV1, PCM1,
NDUFS7, SOWAHC, RFK, SPAG5, UBE2A, CASC3, E2F4, SHMT2, WDR20, HEMK2, SCYL1, EIF5AL1, XRCC2, MTF1, CITED4, TLCD1, PPCS, TADA3, NARS2, FASN, MCEMP1, PPCDC, MRPL3, ANKRD17, SINHCAF,
MRPS9, MRPL40, C17orf58, RSRC2, NDUFAF6, YWHAG, DLGAP5, LAGE3, AKR1B15, USP14, POC1A, RPUSD4, EDC4, FAAP24, DAZAP1, SDHAF2, ARHGAP11A, ZFR, SLC25A10, LAMTOR4, CCDC47, TSC22D2, ENO1, GTPBP8, FAM50A,
MPV17L2, ALAD, RPRD1B, MRPL42, VPS26A, AZIN1, CDCA3, NDUFA13, ANP32E, CNOT9, REEP4, LTB4R, CSH2, SUPT7L, TAFAZZIN, COXFA4, SLC25A22, IRS2, ALAS1, NDUFA6, AASDHPPT, SUZ12, NDUFS3, ATP1B3, LARS2,
KMT2A, RTRAF, VPS29, MTR, TRIR, SEPSECS, MTRF1L, NAMPT, PGP, C6orf136, RPL41, MRPL14, SRRM2, UBE2V1, PRDX2, MIOS, KNTC1, FAAP100, HMBS, TADA1, PBRM1, COA7, TRUB2, TMEM167A, TLE3,
OR8A1, GNB1, MRPL54, UQCC3, UQCC2, BCS1L, MALSU1, TOMM70, PIK3CD, PRDM10, UNC50, MRPS25, PPIAL4G, CCNF, RBM33, DHX40, SLFNL1, FAR2, BRCA2, MCMBP, GATC, COA6, MEAF6, MRPS18C, METTL1,
ATIC, PDSS1, UBA6, PDS5A, ABHD11, NDUFAF3, DARS2, WDR4, CNIH4, MEIOC, MMACHC, DPM3, GOLGA6B, PRCC, CIT, SDHA, RHOA, POT1, MRPS17, GADD45GIP1, NOA1, SRRD, RABIF, FANCL, MRPL58,
MBNL1, CEP131, COX11, PTBP1, YTHDF2, SLIRP, NDUFS1, COX18, MYB, SLC30A9, HNRNPF, NUP188, COX10, DIDO1, CLPX, CNOT2, PC, MRPS6, FBXO7, CLUH, ATP5MG, TPRKB, AARS2, RPUSD3, PTCD1,
UMPS, SLC38A1, TM2D3, NPB, MRPS27, SMARCA4, NDUFC1, AURKAIP1, YBEY, MRPL48, MRM2, NUP58, DOLK, LDLRAP1, BTAF1, POM121, YME1L1, SOS1, MRPS2, NDUFB8, UBE2G2, UQCR10, COX5B, UBE2S, GET1,
UQCC1, CYC1, NDUFB4, MYBL2, DDX1, PIK3R5, TRIT1, LRP8, NDUFA8, DUXA, MRPL28, CBFB, DDX28, ZEB2, COA5, MRPL9, ECHS1, SLC7A5, COA3, WDR62, KEAP1, IL2RG, DOT1L, YIPF5, MRE11,
CHTOP, MRPS26, WARS2, ADAT3, GPI, GRSF1, KRT33A, MRPS18B, SLC20A1, MICOS10, HSPA14, IWS1, FARS2, PYCR2, ARHGAP45, NDUFA5, IBA57, SVBP, LENG8, HAPLN4, UTP14A, EPOP, DHODH, NSMCE1, HARS2,
HEXIM1, GCSH, SPI1, TMEM161B, LUC7L2, RICTOR, PNISR, GNG5, MRPL46, NDUFV2, NAA30, PPP4R3A, FBXL5, GPATCH1, SLC4A7, COQ2, SIGLEC11, MRPL19, GCN1, PBX2, RARS2, ERBB2, POLR1G, COG4, TRNAU1AP,
CYB5B, TAF1D, GLS, SLC25A51, LDLR, PLAGL2, MTIF2, NCLN, LIPT2, RMI2, RCC1L, C1QTNF4, CEPT1, ASCC3, MTERF4, CAMLG, MRPS15, TMX2, FPGS, MRPL17, IER3IP1, KIFBP, OR6C6, MRPL44, PIK3R4,
TSEN34, MICOS13, NDUFA9, RPIA, THOC6, CEP43, COQ7, FANCF, UQCRB, PTTG1, RIF1, DYNC1LI1, UFM1, DMAC1, FOXK1, TYRO3, GIGYF2, GLRX5, NDUFA1, KATNB1, COX4I1, ZNF593, TBL1XR1, OXSM, STK11,
MRPL11, BRD7, ATF7IP, CBLL1, GOT2, KMT2D, COX15, ZNF143, LRRC37A3, MED25, DNLZ, PSTK, MTHFD2, NDE1, TACC3, QRSL1, RBM5, FLI1, CDK6, DLST, CCND3, METTL17, DDA1, ARID2, FASTKD5,
JAK3, UROS, KIF18B, FDX1, IMPDH2, NDUFB6, EEFSEC, NDUFAF7, SDHAF1, PSMG1, ACAD9, MRM3, NDUFB5, IMMT, HOXA13, SMARCD1, HSD17B10, KGD4, ATP23, CHCHD3, ACACA, NME6, KDM5C, MRPL24, MGAT1,
ORC3, TMEM53, MAPRE1, HLA-A, TMEM41B, CWC25, C18ORF21, TCERG1, WDR48, MTERF3, ZNHIT1, RTN4IP1, NFU1, MTG1, PDCD5, SCO2, PNKP, CPOX, ISCA1, HUS1, MED24, H2AC21, GALE, MCCD1, MRPL16,
TKT, PABIR1, SLC25A38, MRPL23, EPC2, ARID1A, COQ3, SUPT20H, SNRPA, NAF1, VPS45, UQCRQ, PDSS2, RBM10, MPHOSPH6, GFM2, SMARCD2, METTL5, FANCM, PPA2, ATP6V0A2, RANBP1, RNF40, PRRC2A, PRKRIP1,
TAF5L, DRAP1, DROSHA, ENDOG, GTSE1, NGRN, POLG2, TSLIG3B, EMC8, SLF2, MRPS30, NDUFA10, AKT1, TOX4, ZFP36L2, MTCH2, CUL2, PRORP, COASY, BAP1, CFDP1, LIG3, IRF2BP2, NSUN4, SLC2A1,
TSFM, SMARCC1, TEFM, MTHFD1, EEF1E1, EMC4, FZR1, SETD5, MBLAC1, PARS2, SETDB1, TAF6L, PGM3, CLCC1, SERF2, HIGD2A, HK2, NSMCE4A, NDUFA3, CHKA, ZFC3H1, MRPL51, MRPS28, SLC25A26, DDI2,
MDH2, MRPL18, UXS1, MIMS1, PTP4A2, SMG8, GFM1, GATB, STRIP1, RAB6A, TIMM8A, CEBPA
